# Brain expression cluster 52: Neurons & Synapses - Synaptic function

Organism: Homo sapiens
Source: Human Protein Atlas

Genes (419):
AAK1, ABCA10, ABCF2, ABCF2-H2BK1, ABCF3, ABCG4, ACOT4, ACSL6, ACTL6B, ADAM11, ADAM23, ADAM7, ADAMDEC1, ADNP2, ADPRHL1, AKAP12, ALOX12B, AMIGO1, AMPH, ANKRD2, ANKRD29, ANO5, ANO8, ANXA6, AP2A1,
APBB3, ARHGAP44, ARHGEF11, ARL3, ASB13, ASIC5, ASPNAT, ATG4B, ATP1A1, ATP1A3, ATP2B2, ATP5PB, ATP8A2, ATXN7L3, B4GALNT1, BAAT, BAG4, BCL2L13, BLVRA, BORCS8, BRI3BP, C17orf75, C7orf25, CACNG2, CACNG7,
CADPS, CAMK2G, CAMTA1, CAPRIN2, CCDC25, CCDC68, CCM2, CCNB1, CD163L1, CD247, CD99L2, CDC37, CDCA5, CDIP1, CDK14, CDK5R2, CDS1, CEND1, CHGA, CHIC1, CIAPIN1, CKMT1A, CKMT1B, CLEC11A, CLEC2L,
CLTB, CLTC, CNNM1, CNTN3, CNTNAP1, CNTNAP2, CNTNAP5, COLEC10, COPS7A, CORO6, COX5A, CPEB3, CPLX1, CREB3L3, CS, CTAGE6, CTIF, CTXN3, DCTN1, DEF8, DENND4B, DHRS11, DIPK1B, DIRAS1, DMAC1,
DNAJC11, DNM1, DSTYK, ECSIT, EEF1A2, EID2, ELOVL4, ENDOG, ENO2, ENSG00000249209, ENSG00000250644, ENSG00000270299, ENSG00000288671, ENTPD4, ENTREP3, EPB41L3, ERVMER34-1, ETDB, EXTL2, F8A1, FADS6, FAIM2, FAM135B, FAXC, FBLN7,
FBXL15, FBXO44, FEN1, FGF18, FIBP, FKBP8, FNDC4, FOXRED1, FSD1, GABARAPL1, GDF7, GEMIN7, GGA3, GGT7, GLRB, GLRX2, GLS2, GNB5, GNG3, GOT1, GPI, GPR148, GPR20, GPR63, GREM2,
GRIK3, GRIN1, GSK3A, GUCY1A2, H4C9, HAPLN4, HBD, HCFC1R1, HOXC12, HSFX2, HSPA12A, IDH3B, IFNA21, IFNA5, IFNW1, IGHV3OR16-10, IGLJ7, IGSF3, IHH, IL1RAPL2, ILRUN, INA, ING1, INSM2, IQSEC1,
IQSEC3, ITGB1BP1, KCNA1, KCNA2, KCNC2, KCNC3, KCNH5, KGD4, KIF1A, KIFAP3, KLC2, KLHL29, KNDC1, KRT222, KY, LGALS8, LIMK1, LMBR1, LMLN, LOC728743, LPCAT4, LRRC20, LRRC49, LSM11, LUZP1,
LYNX1, LYNX1-SLURP2, LYPD5, MAGI3, MAP1A, MAP2K2, MAP3K9, MAP4K2, MAP7D2, MAP9, MAPK8IP3, MARCHF11, MATR3, MCCD1, MCF2, MDH1, ME3, METTL25, MKRN1, MKX, MLST8, MOGAT1, MPP1, MRPL15, MRPL21,
MRPL35, MRPL4, MRPS11, MRPS21, MTUS2, MTX2, MYADML2, MYH10, MYPOP, N4BP3, NAALAD2, NAP1L2, NAPA, NARS1, NCEH1, NDUFA10, NDUFAF4, NDUFAF7, NECAB3, NEFL, NEFM, NGF, NME1-NME2, NOC2L, NPEPPS,
NQO2, NR2E3, NR2F6, NSF, NSMCE3, NT5M, OOSP3, OR51V1, OR52E1, OSBPL6, OVGP1, PAQR9, PCSK2, PDE4A, PELI3, PEX14, PFKM, PGP, PHKG2, PIN1, PITPNA, PLCD4, PLCXD2, PNKD, POLR2E,
PPM1L, PPP2R5B, PPP2R5D, PPP5C, PRB4, PRDM4, PRDX2, PRSS55, PSMD12, PTF1A, PTGES2, QPCTL, RAB11FIP5, RAB3A, RAB6A, RAB6B, RASSF5, RBFOX2, RCAN2, REEP2, REEP5, RELL2, RFPL1, RFPL2, RHBDL3,
RIMKLA, RNF126, RNF157, RNF208, RNPS1, RRP12, RTN2, RUSC1, SACS, SANBR, SCAMP5, SCN1A, SCN1B, SCN4B, SCN8A, SCRT1, SDR16C5, SEZ6L2, SGCG, SGPP2, SHD, SLC25A12, SLC25A24, SLC25A52, SLC2A6,
SLC41A3, SLC44A5, SLC45A1, SLC45A4, SLC4A3, SLC4A8, SLC6A17, SLC9A1, SLC9A2, SLC9A5, SLC9B2, SMYD2, SNAP25, SNAP91, SNCB, SNX21, SPDEF, SPTBN4, SPTSSB, SSTR3, STAC2, STAU2, STPG1, STRBP, STS,
STX1B, STXBP1, SULT4A1, SV2A, SYNJ1, SYP, SYT13, SYT2, SYT3, TAF4B, TAGLN3, TBC1D3, TBC1D30, TBCC, TCEA2, TEDC2, TFRC, TIGAR, TLCD3B, TLE5, TLX2, TMEM169, TMEM170B, TMEM25, TMEM63B,
TMPRSS11D, TNFSF18, TOMM40, TOMM40L, TONSL, TPSD1, TRANK1, TRAPPC12, TRAPPC14, TRARG1, TRIM37, TRNP1, TRPM2, TTBK2, TTC9, TUBA1B, TUBA4A, TUBG1, TUBG2, UBE2L3, UBE2O, UBE2QL1, UBL4A, UGP2, UNC80,
UQCC1, USH2A, USP17L20, VASH2, VDAC3, VMA22, VPS16, WBP2, WDR12, YPEL4, YPEL5, YWHAG, ZBTB4, ZBTB7A, ZFHX3, ZMAT4, ZMYND8, ZNF195, ZNF804B
